GO term: negative regulation of G1/S transition of mitotic cell cycle
Species: Candidozyma auris
Database: Gene Ontology annotations
Description: Any signaling pathway that decreases or inhibits the activity of a cell cycle cyclin-dependent protein kinase to modulate the switch from G1 phase to S phase of the mitotic cell cycle.
Identifier: GO:2000134
Parent terms: is a negative regulation of mitotic cell cycle phase transition; is a negative regulation of cell cycle G1/S phase transition; is a regulation of G1/S transition of mitotic cell cycle
Regulates: negatively regulates G1/S transition of mitotic cell cycle
Child terms with annotated genes: mitotic G1 cell size control checkpoint signaling (3); mitotic G1/S transition checkpoint signaling (2)
Aspect: biological process
Evidence codes: IEA electronic annotation

Genes annotated directly (1):
- B9J08_001647: acts upstream of or within, IEA

Further genes annotated to more specific terms (4):
- B9J08_000074
- B9J08_002497
- B9J08_003589
- B9J08_005412
